Organism: Homo sapiens
Source: Alliance of Genome Resources disease annotations
Evidence codes: IAGP association of genotype and phenotype; IEA electronic annotation

Associated genes (1):
- TFAP2B (transcription factor AP-2 beta): implicated, IAGP | implicated via orthology, IEA based on Tfap2b (Mmu)

Disease: Char syndrome
A patent ductus arteriosus with facial dysmorphism and abnormal fifth digits.
Identifier: DOID:0060563
Synonyms: CHAR; Patent Ductus Arteriosus With Facial Dysmorphism And Abnormal Fifth Digits
Parent terms: is a patent ductus arteriosus; is a syndrome; is a Multiple Abnormalities
